# Charcot-Marie-Tooth disease type 1D

Organism: Homo sapiens
Source: Orphanet rare diseases and associated genes

Charcot-Marie-Tooth disease type 1D (CMT1D) is a form of CMT1, caused by mutations in the EGR2 gene (10q21.1), with a variable severity and age of onset (from infancy to adulthood), that usually presents with gait abnormalities, progressive wasting and weakness of distal limb muscles, with possible later involvement of proximal muscles, foot deformity and severe reduction in nerve conduction velocity. Additional features may include scoliosis, cranial nerve deficits such as diplopia, and bilateral vocal cord paresis.

Associated genes (1):
- EGR2 (early growth response 2): disease-causing germline mutation(s), PMID:20301384

Identifier: ORPHA:101084
Parent terms: is a Charcot-Marie-Tooth disease type 1
